# only hypo in IM

Organism: Homo sapiens
Source: Enrichr library Enrichr Users Contributed Lists 2020
Set type: gene lists contributed by users
Resource: https://maayanlab.cloud/Enrichr

Genes (520):
ABHD8, ABO, ABR, ACAA2, ADAP1, AGAP3, AGPAT2, AGPAT3, ALKBH7, AMZ1, ANGEL2, APOA4, ARHGAP39, ARHGAP45, ARHGEF3, ASB6, ASCL2, ASPDH, ATE1, ATF1, ATG5, ATOH8, ATP5MC2, AXDND1, AXIN1,
B4GALT3, BAIAP2L2, BCAR1, BCL2L1, BFAR, BMP7, BRD4, BRF1, BRSK2, BSG, C1QTNF1, CABP2, CALML3, CAPN5, CARD14, CASD1, CASP16P, CATSPERQ, CCDC154, CCDC42, CCNYL1, CCNYL2, CCNYL3, CDHR2, CDHR5,
CDK3, CDK5R1, CDX1, CDYL, CEACAM18, CENPB, CFD, CGB1, CGB2, CGB3, CGB5, CGB7, CGB8, CHAC1, CHRNB1, CHST5, CHST6, CLASRP, CLDN15, CLDN6, CLK2, CLSPN, CNKSR1, CNKSR3, COL20A1,
COL8A2, COMMD1, COQ3, CPOX, CREB3L3, CRLF3, CSGALNACT2, CTDP1, CTDSP2, CXXC5, CYB5R3, CYP2W1, DALRD3, DBNDD2, DBNL, DDX27, DIP2B, DIXDC1, DNA2, DOCK1, DSN1, EAPP, EBPL, ECHDC2, ECPAS,
EDF1, EEF1AKMT2, EEPD1, EFCAB9, EFHD1, EFNA2, EGFL7, EID2, EIF2AK4, EIF4G1, ELANE, ELOF1, EMC4, EMC9, ENGASE, ENPP7, ENTPD2, ERFE, EVI5, EXOC3, FAAH, FAAP20, FAAP24, FAM107B, FAM193B,
FAM53A, FANCA, FASTK, FBXO27, FFAR2, FGFR3, FHL2, FOXI1, FRMD4A, FSCN2, FUCA1, FUT1, FXYD1, GABRA2, GAL3ST2, GALM, GAPVD1, GCH1, GDPD3, GET4, GHITM, GIP, GIPC2, GLIS2, GLTPD2,
GNAI2, GNAS, GNS, GP1BB, GPHN, GPIHBP1, GPR17, GPSM1, GRIFIN, GRTP1, GTF2A2, HCAR1, HEXB, HGFAC, HID1, HIF3A, HM13, HNRNPA1, HNRNPA1L2, HNRNPA1L3, HNRNPM, HOMER2, HOXA10, HOXA11, HOXA11-AS,
HOXA6, HOXB7, HRH1, HSPB9, IFNLR1, IKZF4, IL17RB, ILDR1, IMMP2L, IMMT, INCA1, INPP5E, IPO7, IQCC, IRAK4, ISG15, JMJD8, JSRP1, KCNAB2, KCNK5, KIFC3, KIR2DL1, KIR2DL2, KIR2DL3, KIR2DL4,
KIR2DL5A, KIR2DL5B, KIR2DP1, KIR2DS1, KIR2DS2, KIR2DS3, KIR2DS4, KIR2DS5, KIR3DL1, KIR3DL2, KIR3DL3, KIR3DP1, KIR3DS1, KISS1R, KLK11, KLK13, KLK6, KPNA6, KPNA7, KRT17, KRT80, KRTAP10-1, KRTAP10-10, KRTAP10-11, KRTAP10-12,
KRTAP10-2, KRTAP10-3, KRTAP10-4, KRTAP10-5, KRTAP10-6, KRTAP10-8, KRTAP10-9, KRTAP9-2, KRTAP9-3, KRTAP9-4, KRTAP9-6, KRTAP9-7, KRTAP9-8, KRTAP9-9, KRTCAP3, L3MBTL2, LAIR1, LAIR2, LAMB1, LCN15, LCT, LDB3, LHB, LONP2, LPCAT1,
LRP5, LRRC73, LSP1, LYSMD4, MACROD2, MAML1, MAP1B, MAP2K1, MAPK13, MAPRE1, MAST3, MATN2, ME1, MED9, MFSD6L, MIR1224, MIR126, MIR155HG, MIR194-2, MIR200A, MIR200B, MIR202, MIR203A, MIR203B, MIR425,
MIR429, MISP, MKRN1, MKRN4P, MLXIP, MPP2, MPV17L, MRPL10, MSH2, MSH6, MSLN, MST1R, MT1X, MT2A, MTNR1A, MXRA8, MYT1, NADK, NAGK, NCOR1, NDUFS8, NEU4, NFATC4, NHLRC4, NHP2,
NIPSNAP3A, NIPSNAP3B, NKD2, NME1-NME2, NME2, NME2P1, NRARP, NSA2, NT5DC3, NUDT12, OCEL1, OGFOD2, OPN3, OPRL1, OSBPL9, PARVB, PCLAF, PCNA, PCP4, PDLIM2, PDXK, PEX11A, PEX11G, PHLDB2, PIGB,
PIP5K1A, PITPNA, PIWIL1, PJVK, PKIG, PKP3, PLA2G6, PLCB2, PLD6, PLEKHG2, PLEKHG6, PLIN3, POMGNT1, PPL, PRCD, PREB, PRF1, PRKAG2, PRODH, PROZ, PRR36, PRTN3, PSMA1, PSMA6, PSMD2,
PSTK, PTBP1, PTCD2, PTGFRN, PTGS1, PTPN3, PTPRVP, QRFP, RAB32, RAB37, RABL6, RAP1GAP, RAP1GAP2, RARRES1, RASL10B, RAVER1, REEP3, RELB, RFESD, RGS3, RHPN2, RHPN2P1, RIN2, RMDN2, RNF10,
RNF222, RPL17, RPL24, RPS3A, RPS6KA2, RTKN, RTN2, RYK, SACK1F, SAE1, SAXO5, SCRN1, SCRN2, SDHAF1, SEC14L4, SECTM1, SEMA3C, SERPINB5, SETDB1, SF3B2, SFN, SGF29, SGK1, SGK2, SH3BP2,
SH3YL1, SIGIRR, SKP1, SLC16A3, SLC19A1, SLC25A33, SLC28A2, SLC2A1, SLC2A14, SLC2A3, SLC34A3, SLC35C1, SLC39A14, SLC39A4, SLC3A1, SLC44A2, SLC4A1, SLC4A2, SLC4A7, SLC51A, SLC6A19, SMIM32, SMIM5, SMYD3, SMYD5,
SNAPC2, SNHG6, SNN, SNRNP35, SNRNP70, SNRPE, SORD, SPO11, SPON2, SPPL2A, SPTBN5, SQSTM1, SRL, SRP9, SRR, SSTR3, ST14, ST6GALNAC6, STEAP1, STEAP1B, STPG1, SUSD2, SYS1, TAGLN, TBC1D1,
TBC1D14, TBC1D30, TBC1D9B, TBX10, TCEA1, TCF3, TCHP, TEX2, TGDS, TGFBR3L, TGIF1, TH, THBS2, THEM4, TICAM1, TIMM13, TINAGL1, TJP2, TMEM139, TMEM176B, TMEM184A, TMEM192, TMEM268, TMPRSS3, TNFAIP8,
TNFSF8, TNNI2, TNS3, TP73, TPM2, TPSAB1, TPSB2, TRA2A, TRAPPC2L, TRIR, TRNT1, TRPM2, TRPM5, TSACC, TSSK6, TTBK1, TUBGCP2, UBALD2, UMODL1, UNC45A, UNKL, URAD, USH1C, UTP6, VSIG2,
VSIR, WDR55, WDR59, WFIKKN1, WFIKKN2, WSB2, XKR9, YOD1, ZBTB11, ZDHHC11, ZDHHC11B, ZFR, ZGPAT, ZNF169, ZNF219, ZNF398, ZNF414, ZNF575, ZNF689, ZNF764
